L-lysine transmembrane transporter activity
Gallus gallus, Gene Ontology annotations

Enables the transfer of L-lysine from one side of a membrane to the other. L-lysine is 2,6-diaminohexanoic acid.

Identifier: GO:0015189
Parent terms: is a basic amino acid transmembrane transporter activity; is a L-amino acid transmembrane transporter activity
Child terms with annotated genes: high-affinity lysine transmembrane transporter activity (1); L-lysine:L-arginine antiporter activity (1)
Aspect: molecular function
Evidence codes: IBA biological aspect of ancestor; IDA direct assay; IEA electronic annotation; ISS sequence or structural similarity

Genes annotated directly (5):
- LACAAT2L (low affinity cationic amino acid transporter 2-like): enables, IBA
- PQLC2 (PQ loop repeat containing 2): enables, IBA; IEA; ISS
- SLC7A1 (solute carrier family 7 member 1): enables, IBA; IEA
- SLC7A2 (solute carrier family 7 member 2): enables, IDA PMID:20399881; IBA
- SLC7A3 (solute carrier family 7 member 3): enables, IEA

Further genes annotated to more specific terms (2):
- SLC25A29 (solute carrier family 25 member 29)
- SLC7A6 (solute carrier family 7 member 6)
